# slc22a3

Organism: Homo sapiens
Source: Harmonizome dataset GeneRIF Biological Term Annotations
Set type: biological term
Association: gene-biological term associations from literature-supported statements describing functions of genes
Measurement: association by literature curation

solute carrier family 22 (organic cation transporter), member 3. Polyspecific organic cation transporters in the liver, kidney, intestine, and other organs are critical for elimination of many endogenous small organic cations as well as a wide array of drugs and environmental toxins. This gene is one of three similar cation transporter genes located in a cluster on chromosome 6. The encoded protein contains twelve putative transmembrane domains and is a plasma integral membrane protein. [provided by RefSeq, Jul 2008] (NCBI Entrez Gene Database, 6581)

Genes (7):
- HNF1B (HNF1 homeobox B)
- PDLIM5 (PDZ and LIM domain 5)
- SLC22A1 (solute carrier family 22 member 1)
- SLC22A3 (solute carrier family 22 member 3)
- NKX3-1 (NK3 homeobox 1)
- SLC22A2 (solute carrier family 22 member 2)
- NUDT11 (nudix hydrolase 11)
